# OPTIC NERVE DISEASE

Organism: Homo sapiens
Source: Enrichr library Jensen DISEASES Experimental 2025
Set type: genes associated with a disease
Resource: http://diseases.jensenlab.org/

Genes (13):
- DXO (decapping exoribonuclease)
- PRRT1 (proline rich transmembrane protein 1)
- ATF6B (activating transcription factor 6 beta)
- PPT2 (palmitoyl-protein thioesterase 2)
- HLA-DRB1 (major histocompatibility complex, class II, DR beta 1)
- CYP21A2 (cytochrome P450 family 21 subfamily A member 2)
- C4A (complement C4A (Chido/Rodgers blood group))
- TNXB (tenascin XB)
- WHR1 (winged helix repair factor 1)
- HLA-DRB5 (major histocompatibility complex, class II, DR beta 5)
- FKBPL (FKBP prolyl isomerase like)
- C4B (complement C4B (Chido/Rodgers blood group))
- HLA-DQA1 (major histocompatibility complex, class II, DQ alpha 1)
